Familial vesicoureteral reflux ORPHA:289365
Homo sapiens, Enrichr library Orphanet Augmented 2021

Set type: genes associated with a disease
Resource: http://www.orphadata.org/

Genes (103):
- COL3A1 (collagen type III alpha 1 chain)
- CDH11 (cadherin 11)
- GJA4 (gap junction protein alpha 4)
- PHLDB1 (pleckstrin homology like domain family B member 1)
- FRZB (frizzled related protein)
- LDB2 (LIM domain binding 2)
- PRKG1 (protein kinase cGMP-dependent 1)
- CACNA2D1 (calcium voltage-gated channel auxiliary subunit alpha2delta 1)
- CHRD (chordin)
- ZNF521 (zinc finger protein 521)
- SLIT3 (slit guidance ligand 3)
- SPARCL1 (SPARC like 1)
- LMOD1 (leiomodin 1)
- PCDH17 (protocadherin 17)
- FBLN1 (fibulin 1)
- COL4A1 (collagen type IV alpha 1 chain)
- KCNT2 (potassium sodium-activated channel subfamily T member 2)
- CDH5 (cadherin 5)
- CLEC14A (C-type lectin domain containing 14A)
- PDGFRA (platelet derived growth factor receptor alpha)
- ANGPTL2 (angiopoietin like 2)
- TNS2 (tensin 2)
- ANK2 (ankyrin 2)
- SEMA6D (semaphorin 6D)
- ROBO2 (roundabout guidance receptor 2)
- LAMA4 (laminin subunit alpha 4)
- ELN (elastin)
- FAM13C (family with sequence similarity 13 member C)
- SULF1 (sulfatase 1)
- FIBIN (fin bud initiation factor homolog)
- ISLR (immunoglobulin superfamily containing leucine rich repeat)
- TEK (TEK receptor tyrosine kinase)
- PDZRN3 (PDZ domain containing ring finger 3)
- ADGRF5 (adhesion G protein-coupled receptor F5)
- FBN1 (fibrillin 1)
- ADAM33 (ADAM metallopeptidase domain 33)
- KALRN (kalirin RhoGEF kinase)
- APLNR (apelin receptor)
- CPXM2 (carboxypeptidase X, M14 family member 2)
- COL1A2 (collagen type I alpha 2 chain)
- MPDZ (multiple PDZ domain crumbs cell polarity complex component)
- PTH1R (parathyroid hormone 1 receptor)
- EDNRA (endothelin receptor type A)
- CRYAB (crystallin alpha B)
- RUNX1T1 (RUNX1 partner transcriptional co-repressor 1)
- CCDC3 (coiled-coil domain containing 3)
- LAMA2 (laminin subunit alpha 2)
- TMEM132C (transmembrane protein 132C)
- ARHGEF15 (Rho guanine nucleotide exchange factor 15)
- ADAMTS9 (ADAM metallopeptidase with thrombospondin type 1 motif 9)
- FAM162B (family with sequence similarity 162 member B)
- ZNF423 (zinc finger protein 423)
- EDNRB (endothelin receptor type B)
- PTPRD (protein tyrosine phosphatase receptor type D)
- GUCY1A2 (guanylate cyclase 1 soluble subunit alpha 2)
- CADM3 (cell adhesion molecule 3)
- COL14A1 (collagen type XIV alpha 1 chain)
- RSPO3 (R-spondin 3)
- ADGRL4 (adhesion G protein-coupled receptor L4)
- FAT4 (FAT atypical cadherin 4)
- FMOD (fibromodulin)
- RASL12 (RAS like family 12)
- DAAM2 (dishevelled associated activator of morphogenesis 2)
- BGN (biglycan)
- DCN (decorin)
- PREX2 (phosphatidylinositol-3,4,5-trisphosphate dependent Rac exchange factor 2)
- ABCA8 (ATP binding cassette subfamily A member 8)
- JCAD (junctional cadherin 5 associated)
- BOC (BOC cell adhesion associated, oncogene regulated)
- TTC28 (tetratricopeptide repeat domain 28)
- COL4A2 (collagen type IV alpha 2 chain)
- FREM1 (FRAS1 related extracellular matrix 1)
- FHL5 (four and a half LIM domains 5)
- HSPB6 (heat shock protein family B (small) member 6)
- PAMR1 (peptidase domain containing associated with muscle regeneration 1)
- IGFBP5 (insulin like growth factor binding protein 5)
- ADGRL2 (adhesion G protein-coupled receptor L2)
- GPRC5B (G protein-coupled receptor class C group 5 member B)
- LIFR (LIF receptor subunit alpha)
- RAMP2 (receptor activity modifying protein 2)
- PODN (podocan)
- RGS5 (regulator of G protein signaling 5)
- SOX17 (SRY-box transcription factor 17)
- GJA1 (gap junction protein alpha 1)
- TMEM47 (transmembrane protein 47)
- TRIL (TLR4 interactor with leucine rich repeats)
- AQP1 (aquaporin 1 (Colton blood group))
- LRCH2 (leucine rich repeats and calponin homology domain containing 2)
- C1QTNF5 (C1q and TNF related 5)
- CXCL12 (C-X-C motif chemokine ligand 12)
- PRRX1 (paired related homeobox 1)
- PLPP3 (phospholipid phosphatase 3)
- TNXB (tenascin XB)
- PCDH18 (protocadherin 18)
- PLSCR4 (phospholipid scramblase 4)
- SMOC2 (SPARC related modular calcium binding 2)
- THY1 (Thy-1 cell surface antigen)
- MXRA5 (matrix remodeling associated 5)
- SLIT2 (slit guidance ligand 2)
- KDR (kinase insert domain receptor)
- PDGFRB (platelet derived growth factor receptor beta)
- SORBS1 (sorbin and SH3 domain containing 1)
- FBXL7 (F-box and leucine rich repeat protein 7)
